# 3-beta-hydroxysteroid 3-dehydrogenase (NADP+) activity

Organism: Rattus norvegicus
Source: Gene Ontology annotations
Aspect: molecular function
Evidence codes: EXP inferred from experiment; IBA biological aspect of ancestor; IDA direct assay; IEA electronic annotation; ISO sequence orthology; ISS sequence or structural similarity

Catalysis of the reaction: a 3-betahydroxyl sterol + NADP+ = a 3-oxosterol sterol + NADPH + H+.

Genes annotated directly (7):
- Hsd3b5 (hydroxy-delta-5-steroid dehydrogenase, 3 beta- and steroid delta-isomerase 5): enables, EXP PMID:1537836; IEA
- Dhrs4 (dehydrogenase/reductase 4): enables, ISO
- Akr1c1 (aldo-keto reductase family 1, member C1): enables, ISO
- Hsd3b1 (hydroxy-delta-5-steroid dehydrogenase, 3 beta- and steroid delta-isomerase 1): enables, EXP PMID:1537836; IEA; ISO
- Dhrs11 (dehydrogenase/reductase 11): enables, IEA; ISO
- Hsd17b7 (hydroxysteroid (17-beta) dehydrogenase 7): enables, IEA; ISS; IBA; ISO
- Cbr3 (carbonyl reductase 3): enables, IDA PMID:18983987

Further genes annotated to more specific terms (3):
Akr1c2, Akr1c3, Hsd17b6

Identifier: GO:0000253
Synonyms: 3-keto sterol reductase activity; 3-keto-steroid reductase activity
Parent terms: is a steroid dehydrogenase activity, acting on the CH-OH group of donors, NAD or NADP as acceptor
Child terms with annotated genes: 3-beta-hydroxy-5-beta-steroid dehydrogenase (NADP+) activity (2); 5-alpha-androstane-3-beta,17-beta-diol dehydrogenase (NADP+) activity (7)
